Organism: Caenorhabditis elegans
Source: Gene Ontology annotations
Aspect: cellular component
Evidence codes: IBA biological aspect of ancestor

Genes annotated directly: is active in, IBA (6):
bug-1, dbn-1, dlgr-1, F41H10.4, ten-1, unc-57

GO term: glutamatergic synapse
A synapse that uses glutamate as a neurotransmitter.
Identifier: GO:0098978
Parent terms: is a synapse
